Organism: Homo sapiens
Source: Harmonizome dataset HMDB Metabolites of Enzymes
Set type: metabolite
Association: protein-metabolite associations by manual literature curation
Measurement: association by literature curation

Genes (7):
ACAA1 ACAA2 ACOT8 BAAT HADHB SCP2 SLC27A5

Set: Chenodeoxycholoyl-CoA
A choloyl-CoA formed by thioester linkage between chenodeoxycholic acid and coenzyme A. (Chemical Entities of Biological Interest Ontology, CHEBI_28701)
Link: http://www.hmdb.ca/metabolites/HMDB06292
